# slc6a8

Organism: Homo sapiens
Source: Harmonizome dataset GeneRIF Biological Term Annotations
Set type: biological term
Association: gene-biological term associations from literature-supported statements describing functions of genes
Measurement: association by literature curation

solute carrier family 6 (neurotransmitter transporter), member 8. The protein encoded by this gene is a plasma membrane protein whose function is to transport creatine into and out of cells. Defects in this gene can result in X-linked creatine deficiency syndrome. Multiple transcript variants encoding different isoforms have been found for this gene. [provided by RefSeq, Dec 2008] (NCBI Entrez Gene Database, 6535)

Genes (7):
SLC6A10P SLC16A12 PQBP1 SGK3 ATRX SLC6A8 SGK1
